Disease: glycine encephalopathy 2
Species: Homo sapiens
Database: Alliance of Genome Resources disease annotations
Description: A glycine encephalopathy that has material basis in homozygous or compound heterozygous mutation in the AMT gene, which encodes a member of the glycine cleavage system (protein T), on chromosome 3p21.
Identifier: DOID:0061001
Synonyms: GCE2
Parent terms: is a glycine encephalopathy
Evidence codes: IAGP association of genotype and phenotype

Associated genes (1):
- AMT (aminomethyltransferase): implicated, IAGP
